Kinase: PRKCZ (protein kinase C zeta)
Species: Homo sapiens
Database: KEA3, STRING library
Content: functional partners from STRING

Associated proteins (1684):
FOXO1, MAP7, OGFOD1, FGFR3, PPP2CB, RAB11A, RHOQ, CTTNBP2, SRP19, ATXN2L, ADRA1B, GPSM2, IGHV4-38-2, GNAZ, MAPK9, ARF4, DUSP26, CFL1, RPS6KB1, CERS1, ARL9, SHANK1, LRRK2, RIC8B, KCNAB1,
KCNH3, CLDN5, VANGL2, ESR1, ARHGEF16, IGF1, CEP112, NCF2, CAT, PPP2R2C, TOP1, NR4A1, MSTN, ARL5A, PPP1R14A, ADCY9, FAT4, CDH17, TGFB1, TCF7L2, SLC11A1, PIM3, GNAQ, MYO9B, C1QBP,
PIM2, RND3, RACGAP1, RHOBTB1, IQCE, PPP1R27, IRAK1, STAT5A, NIPSNAP2, PTPN13, DIAPH3, RERG, DOK7, TRPS1, ARHGAP17, UBE2G1, IGBP1, SPRED2, KANK1, TNFSF11, COIL, RHOU, RABL2A, PCDHGA3, ETNK1,
PSMC6, SFRP1, SPEN, ARL13B, JUP, NDUFAF3, FBXL16, REEP5, SGK1, LRRC4, ITGA2B, KDM1A, UBC, PTPRJ, PPP1R8, FOXA2, GABRA4, EDN1, LRTM2, SMPD3, PPP2R2D, CDX2, STX12, OGT, FFAR4,
GRM5, ABCC8, KCNIP2, CTLA4, ADRA2B, EGFR, CD8B, WWC1, LUZP1, ARL3, BCL7A, CFLAR, SRC, PPP2R5D, DNAJC6, GUK1, ARL4D, FZD7, AURKC, HELZ2, PLEKHN1, APP, BMP10, FBXW11, PTPN3,
CDC5L, PPP5D1P, KIF5C, IKBKG, CBL, H4C6, MYH8, PDK2, ETNK2, SSBP4, APOA1, H4C4, MAPK13, CASKIN2, VAV2, LRIT1, GNB1, UBE2E3, ARL17B, SLC2A1, GEM, SYNJ1, NIM1K, PAK4, NR1D1,
DERL2, CHADL, KIF26B, TIMELESS, RRAD, SLIT2, IGDCC3, ATP2B3, KIF3A, ERLEC1, LIN7C, RAD51C, AR, APC, PTPN1, ATP7A, LCK, MYO18B, H4C8, KAT2A, CT47A8, ATAD2B, ABI3, ARHGEF28, GRHL3,
POLM, RHOC, INPP5B, CYBB, ARPP21, VSNL1, PIK3C2B, SNX4, MYH6, PLCD3, CSNK2A1, GDF10, WDR82, UBE2D2, IL2RB, PPEF2, CAPZB, SAMD5, ECT2, WAS, NUMBL, GDF3, MELK, GRHL2, PKP1,
FRS2, KIF9, RAB3A, AGTR1, BMP15, ZBTB33, PDE3B, MPP2, PDLIM7, ZNF710, PRKAR1A, GRID2, FKBP7, STK32C, PRKD1, SELL, SUMO2, THAP1, MYL11, PIGA, TNK1, TRAF3, INHBB, DNAH7, RBCK1,
HDAC2, TRIL, ZNF622, RERGL, DIAPH2, GATA6, MMP9, ARHGEF18, ARL4A, SLC7A11, RDH5, TWF2, BFAR, JAK2, SH2D1A, PPP1R16A, RAB12, PAFAH1B1, MYC, RASL12, RGS2, FMN1, RIT1, DVL1, PRRT2,
FKBP10, ATIC, GAGE13, SAG, MSH6, H4C15, AKT2, XPO1, GPSM1, ACAP3, FAM135B, GCG, GRB2, GPN2, PLCG1, RAP1B, PAK3, HGF, UBA2, PIK3R2, GJB2, ANKRD65, RRAS2, FKBP4, STARD13,
CT47A2, INPP5D, CLIP4, RAB4B, SH2D1B, LIN7B, EFNA3, KLF2, ALB, GNB2, MYL2, PLCH1, CPEB1, KIDINS220, PLCZ1, CLUH, PIK3CB, UAP1, FKBP6, SSH3, HECW1, PPTC7, FRMPD2, RESP18, NEURL1B,
FOXM1, BTRC, WTIP, AKT3, CDKN1B, MAP2K2, FMR1, HAUS8, PPARGC1A, DHX8, STX17, BRCA1, NHLRC1, KCNAB3, FOS, UAP1L1, SUMO4, PAK1, LNX1, BLVRA, TLR9, URAD, SLC37A1, DNAH1, CALM1,
FKBP1A, H1-1, ALG1L1P, TNFRSF1A, UBE2J1, NOX1, DVL2, NUDT3, IFNGR1, RICTOR, SHANK2, ARL14, MYH11, LINGO1, PDE3A, CT47A12, CADPS2, INPPL1, ANKHD1, ASCC1, SMURF1, USP43, SGK3, DOK1, TYR,
ACTB, LMTK3, KIF11, EFNB1, RALGPS1, TSTD1, BDNF, PPP2R5A, MAPK14, ARL16, KAT5, FBXO21, CD244, COPB1, ARHGDIA, CDKN2A, PSEN1, PICK1, RASL10A, ANK2, IL16, PIN1, AGRN, TSSK1B, GPR37L1,
PSMB7, NCOA4, NGF, CAMK2B, PTK2B, PTPRQ, DNM3, CAV1, GAK, PPEF1, GDF1, FXR1, LRRC10B, MYLK, PIK3R6, CDK2, TRAF2, APPL1, WWP2, RGS11, NFATC2, SAR1B, SHC3, CCK, SLC39A13,
IL10, PAX3, SHPRH, CD28, LRATD2, PELI3, GDF5, PLA2G1B, PPARG, CGN, TAF1C, KIF5A, NPHS1, TSNARE1, XRCC3, NFYB, PLCE1, SLC2A2, PTCH2, FZD8, AGAP2, CD44, EIF4EBP1, KCNIP4, FZD5,
ITPR3, SLC10A2, SCRIB, RAP2A, PDP2, TXN, CABP1, FBXO2, AURKB, ALG2, ASH1L, PKP4, ARHGEF6, PPP3CC, PEA15, TFRC, CDKN1A, PIK3CA, ARHGAP21, BMAL1, PALS1, IL7R, RAPGEF1, CT47A1, SHC2,
PDP1, SPHK1, SFN, UBE2B, UBE2Z, YWHAG, LPXN, PARD6B, ANAPC1, FKBP3, RHOJ, UGP2, PLCB3, CALB1, ACTRT2, RHOT1, SLC4A4, CALML6, RGS13, UBE2L6, PDPK1, RGS20, PPP1R12A, DAPK3, VHL,
LRFN2, KLRD1, TRAP1, PTPN23, PTEN, EPB41L5, KLHDC9, DNAH5, RHOA, UBE2A, MARK2, DAB2, DLG2, MYH3, DDN, CCDC57, PTPRR, ABI2, NCOA3, C5AR2, RPH3A, TPTE2, ERBB4, PDZD2, GRK2,
KIF3B, RAD51D, PPM1K, TBC1D4, H3-7, STYX, LNX2, CELF4, RND1, PDE4D, EGFLAM, ATP11A, S1PR2, DYNC2H1, HACE1, CRB2, RAP2B, PPP1CC, SREBF1, KANK2, ROCK2, AKT1, DNAH10, REM1, KIF15,
NOS3, DNAH12, TMEM52, SMARCC1, ATP1A3, ARL6, RGS16, FRAT2, IQSEC2, DNAH11, PARD3, ANK3, GRIA2, ARL11, TRIM41, PTCH1, PPP5C, AFDN, CCL19, PTGS2, SHROOM3, GRIA1, CAMKK2, LRIT3, GP1BB,
IL2, ERC1, DGKH, CACNA1A, ATCAY, GABRB2, EPHA1, LPIN3, H4C9, RUNX2, ASIC1, MAPK7, RPL10L, LNPEP, RBM28, MBP, PAWR, RGS10, RHOF, IFNG, UCK1, FKBP11, PRDM16, MAPT, LEFTY2,
VPREB1, PATZ1, CIB1, CASP8, UBE2K, EFNA4, STAT6, KCNAB2, CTNNA1, DLG4, TAF7, RIPK2, NEURL1, CT47A6, MAGEB5, RTN4RL1, EXOC8, LRRC3B, IGSF9B, ANKRD17, GABRD, CD34, ZFYVE19, HECW2, GRHL1,
ATP2B2, BTK, DSTN, CTSD, INSC, BIRC6, CASP3, INS, PSD2, ARHGEF17, PTPN6, FFAR1, FAS, NUDT16L1, PTPRF, CDH13, AKAP6, SLC11A2, CDC42BPB, TRRAP, GDF9, PARK7, PFDN2, WNT1, RAB42,
RAB11B, KIF13B, PTPRT, PPM1D, KCNA10, ARHGEF25, CFL2, ARHGAP1, HPCAL4, HSP90B1, ADRB2, CALM2, SIRT1, PTPN14, SH2B2, ARHGAP35, INHBC, KDM6A, CSNK2A2, ATXN2, PMEL, ARL10, RAB9A, MPP3, TPK1,
LIG4, PI4KA, DOK4, RGS6, LONRF2, SYNGAP1, PRG2, RAB2A, NAIP, TSSK6, ILKAP, DOK2, MAPK11, ENAH, IL3, TRIB3, PPP2R5B, BMP6, ATG7, PSMA6, DNAH3, GSK3A, PDK4, PACSIN3, TGFB3,
MCL1, PPP2R2A, SOS1, RGS17, KAT2B, PPP1R16B, CCDC33, RGS9, PLCL2, CT47A4, KIF23, SHARPIN, IL1B, TCF7, ARL8A, ARL8B, ZFYVE1, TNS3, TBKBP1, CARD14, MEF2C, PTPN5, OMG, CUL9, SUMO1,
ARL4C, EFNB2, PRPF31, RABL2B, VAV3, WWTR1, AURKA, SMURF2, PIAS4, DLG5, CACNA1I, PTPN11, ARRB2, DGKD, ARL17A, DDX17, REM2, ARHGEF9, HPGDS, UBE2C, SGK2, SLC6A1, HSP90AB1, DKK1, UBE2L3,
ERP27, ATP8B1, NOTCH1, PLCD1, LRRTM3, RAB11FIP4, SYNJ2, KPNA2, FLNA, VHLL, GYS2, ARHGEF1, ZNF135, FKBP2, RTN4R, FEZ2, NCOR1, LRRTM1, PTPA, RGS12, NOX4, ADORA2A, RIPK1, TP73, SPRED3,
PARD6A, DNAH6, TBXA2R, EP300, CASKIN1, WDR64, UBE2D3, CLIP1, BCL3, MAPK12, VDR, PSD, TJP1, TLR4, RRAS, RAP1GDS1, GOPC, NME8, FLNB, DNAJC2, PPP1CB, DAB2IP, NCK1, IGHV3-43D, RELN,
ADORA1, TPTE, MAGEB6, CRKL, SLC10A1, TP53, SP1, FKBP15, PLAUR, AREL1, SLC37A2, MYL10, SLC2A4, KIFC2, JAM3, MYH14, CAMK2G, LRRC17, DNAJC27, CKM, AXIN2, PPM1G, FRMD3, PPM1L, CPEB2,
SPNS2, GDF11, AKAP12, AGTR2, LLGL2, KCNJ9, GYS1, SLC9A3, GAS7, NTF4, RASD1, ATXN1, ARF6, FGD1, YWHAQ, RHOT2, RAB4A, PLCD4, NCF1, RNF217, VPS35, UBE2E1, UBE2N, CCND1, HABP4,
ANKIB1, PRKDC, FKBP9, HGS, XIAP, DNAH17, ACTL6B, OCA2, RDX, KCNIP3, MYH10, PTPN2, PPFIA2, HTR5A, RPS27A, SMAD5, TAMALIN, WWP1, ERBB3, FKBP8, CPLX2, H4C14, DMC1, RXFP1, IQSEC3,
STXBP5L, CALM3, EYS, RAB14, DLG1, RNF144A, ARL1, BCL10, PAK5, PABPC1L2B, UBB, FKBP1C, GNA15, SMARCC2, MEF2A, POTEF, ADRB3, FNTB, RGS14, KCNA2, CECR2, MAP3K15, MYL7, DCTN1, HCG27,
DIRAS1, DOK3, PPP1CA, TRIB2, STK32A, KIAA1614, FEZ1, DOK5, KIF12, SIVA1, JUN, DUSP1, TLR1, SLC39A1, TGM1, MYL6B, RAB2B, EZR, SPTBN2, RNF19B, RAP1GAP, AMH, NEDD4L, INPP5J, KIF3C,
PAK2, KCNK3, FKBP5, IGHV3-15, SLC40A1, PIDD1, MYH7B, CASK, CERS2, PLEK, ARF5, RASA1, CALML5, STK11, RASL11B, GPR119, SPATA13, FUT4, SLC2A14, PIK3R3, HDAC1, ARL15, INSR, TNF, MYH9,
STXBP4, NFKB1, RGS18, PEBP1, PSMB10, RHOD, EXOC4, WDR54, STAT3, BMP7, DERL1, SIL1, MRAS, TPPP, PLCB1, PLA2G4A, ERBB2, NGEF, SMPD2, DUSP10, PTPRA, IGHV3-11, ECT2L, RASGRF1, DNM1,
MPDZ, TRIM23, KANK4, ITGAX, LRFN1, H4C13, GATA2, JAK3, DYNLL1, H4C12, TRIP10, CALN1, CKMT1B, STXBP3, GRID2IP, TRAF6, ITGB1, RAF1, PPP2R5C, PRKAA1, RAD23A, FKBP14, RAB7B, RAB39A, TJP2,
PLEKHA2, TRIB1, PDE4B, ALG1, RGS8, GRIN1, PRKCA, OCLN, NR3C2, PRKAB1, NAP1L3, INS-IGF2, ITPKB, MAGI1, PTPRK, TEX2, RELA, STXBP6, MAPK6, FRS3, MAP2K5, TSC2, DPYSL2, CELF3, RPS6KL1,
GABRR3, GLRX3, HUNK, CREB1, PPM1F, DNHD1, AGER, CDS1, PTPRB, PDZD7, UBE2O, NR3C1, CDKN2B, MARCKS, IRS1, NODAL, DYNC1H1, H4C5, TP53BP1, CHUK, PIK3C2A, KCNA4, INHBA, ZMYND8, PVALB,
RASL11A, NUCLEOLIN, PPP2CA, FRMD5, PTPRD, PECR, USH1C, ITGA4, BMP8A, MAP2K1, F2RL2, PHLPP1, PANK4, SPAG16, RASL10B, PASK, CT47A7, BMP5, GRIA4, UBE2I, MYO18A, DNAH9, CDKN2C, DNAH2, OPN4,
RET, PLAU, DAAM2, AFP, PPP3CA, ARL5C, FYN, RPS6, MYL4, PPP1R12B, MAPK8IP1, CBLC, NFKBIB, GAPDH, PPM1E, FGG, ICA1, WHRN, IQGAP1, CPEB4, KCNA5, H4C1, HSPBP1, PIK3CG, PARD3B,
MAPK15, LRFN5, VAMP2, CASP9, MSH2, PPP2R5E, RGS19, ITGA5, FBXW7, ITGAM, BMP3, RASSF1, NTRK1, DIRAS2, PPP6C, SASH1, PAG1, APTX, KCNA3, LIN7A, PDLIM1, UCN, ITSN2, H4C3, PDIK1L,
SLC37A3, SKP1, PTPRM, UBE2D4, RHOBTB3, DISC1, RAD51B, IRS2, TSSK4, GRIP1, FAM174C, FGFRL1, ETV6, RGS7, NBR1, SPON1, ARF1, DVL3, GRAP, RAD54B, NEDD4, UBR1, ANXA2, EFNA5, PLD1,
PKN2, LRGUK, CDH1, UBE2T, PLCB2, RAC3, PLEKHA7, UCK2, TTC22, KIF20A, PPM1A, NRBP2, ALG1L2, RIC8A, PDE12, SOS2, USP32, MYSM1, RGS4, KIF16B, NELL2, CSNK1G3, OS9, AMOTL2, MORN1,
WNT5A, MAP3K1, CD8A, HMBS, UBR2, CRB3, PXN, DNM2, INPP5K, RHPN2, SUCLG2, CYTIP, YWHAE, PKP3, SKI, GALT, MAP3K2, SMAD2, STX7, PPP4C, CD4, BMP2, TTC28, PRKCH, AMOT,
MYH1, MYL9, DUSP5, INHBE, BIRC3, SMAD3, PDIA2, TAF7L, PLXNB1, IGFBP7, BUB3, MAP3K6, RAC2, CDK18, VWA1, GRM1, DNMT1, PTPN12, ABI1, RPL10, PTPN9, TGFBR2, PRKCG, MCF2, RAP2C,
LDB3, KIF13A, ADAP1, HRH3, FKBP1B, TRAF7, KIRREL1, FZD3, CEBPA, PTPN21, CD59, PTPN22, EPRS1, ADRA2C, GRB14, ARF3, SHROOM2, PRKAB2, CBLN3, YWHAH, LRP6, PPM1N, GNAI3, BRSK1, BLCAP,
DOK6, CHAT, TFF1, MYH15, DECR1, CSNK2B, RIT2, RACK1, RHEB, FZD1, CREBBP, MALT1, PARD6G, REL, CARD11, KCNJ4, TNS2, GNAO1, PROM1, PATJ, SEC61B, MTSS1, FRMD4A, IL6, RASGRF2,
UBE2E2, PPP3CB, ANKRD24, MAP1LC3A, FADD, INHA, UBA52, EPB41L4A, PLCL1, ADCY5, ADD2, SNCB, STOML1, TSSK2, CT47A11, BRSK2, RASD2, CT47A10, ARVCF, RGS3, CLDN1, RGS5, GAB2, EPB41L4B, MYL5,
CPLANE2, SLC9A2, PTPRC, IGF1R, PDK1, SLC2A3, DLG3, DHRS9, AMOTL1, PSMD10, CTNND1, TLR2, GATA4, RNF144B, ACTR3, MYH7, GTPBP4, KIF21A, ICAM1, KLC2, FGA, MAGEB1, ARHGEF37, MEGF6, JAK1,
NDEL1, RAB11FIP3, RGS1, BUB1B-PAK6, MAPK1, TBC1D31, HMGB1, AFAP1, SLC25A16, NUMB, LIMD1, TJP3, F2R, KNG1, PKLR, ACTG1, RAB9B, NCS1, FXR2, EGF, KIF26A, UBE2D1, AXIN1, HMCN2, ADRA2A,
NR0B2, FN1, PTPRN2, TSSK3, KIAA0513, TRPC7, NFATC3, UBE2S, NPHS2, PLCG2, RARB, MSI2, PP2D1, MYL12A, AZI2, RGS21, TGFB2, CHKA, KCNJ11, SLC39A3, WNT7B, HSPB3, G6PC1, BCL2L1, NFATC1,
PTPN4, LRRC2, RPTOR, ARHGDIG, PTPN18, PALS2, RAB7A, EYA1, CAMK2A, EGR1, TTBK1, PPM1B, NR2F1, CAPZA3, FA2H, AVPR2, NFKBIA, EPB41L1, PACSIN1, ADRA1D, RXFP2, H4C16, KLK6, SLC39A2, RHOV,
AJUBA, PLEKHA5, UBR5, MPP4, TRPC3, ROPN1, YES1, PTPRO, UPK3B, MAP2K4, GRAP2, PRKCB, PHLPP2, PDCD1, CHAD, PTPN20, CDC42EP3, RNF19A, DIAPH1, MCM7, RAB39B, RAC1, EFNA2, GATA3, PLCH2,
CT47A9, BCL2L11, PLCB4, GNRH1, DUSP8, ITSN1, GDF2, CDK1, UBE2U, SLC37A4, ATP2B4, IGLL5, IKBKB, PLD2, DERL3, OPRM1, VASP, EVL, IGF2, H1-5, KIF20B, SLC2A11, MSN, SLC35E2A, GRAPL,
MPP7, PRKCI, DNMBP, NPM1, PTPRZ1, RHOB, TP53RK, PPP2R2B, RHEBL1, HRAS, PIK3R5, CBLN1, ABCB11, DOCK9, MITF, MAST1, HPCA, MMACHC, BPTF, TNK2, RAB5A, GABRA5, MYL12B, MAP2K7, CCDC59,
RAD51, TIAM1, NHERF4, SNAP25, YAP1, HSPG2, PPP1R12C, MIB1, UBE2W, GABRA6, STUB1, KRT10, STXBP5, ILK, MYH4, GRIP2, PIP4K2A, CTNNB1, CD164, EFNB3, WASL, MAP3K5, OCRL, SOCS2, PFKFB3,
PKM, LTBR, PTS, ERCC2, WASF2, CASP6, IL2RA, BIRC2, WNT3A, TGFBR1, GRINA, RAB13, CXCR4, RABGEF1, SEMA3A, RAI14, LRRC4B, PDZRN3, GDF15, KIF1A, PRKAR1B, CSRP3, PCK2, H4C2, STK40,
PRICKLE1, STS, PTPRS, TRADD, UCKL1, TWF1, ADRA1A, DACT1, MTSS2, GNG7, HNF4A, NR1H4, CFAP74, PLA2G2A, TRAF5, ARIH1, ITGA1, FGB, UBE2R2, PSMD1, FMNL1, IRS4, CHKB, FBXL13, BAG3,
SLC9A1, IMMT, F11R, SETD2, CBLB, YWHAB, MAPK4, KDM6B, RHOG, MIB2, BMP8B, DUSP22, DLC1, MAPK8, SDF4, NDUFV2, RND2, MAPK3, KCNA1, CXCL8, NAP1L2, ARHGAP5, RAB25, PRKCD, MRPL16,
DIRAS3, PIK3R1, SHC1, MAGI3, PTPRU, KRAS, SASH3, MYO9A, PTK2, PPP1R1B, CD40, MTOR, SQSTM1, ARHGEF4, IL15, VEGFA, EFNA1, GSK3B, RPS6KB2, ABL1, ERAS, RALB, RALGDS, PRKCE, SLIT1,
CABP4, SHC4, PIK3CD, EPM2A, SMAD4, FGFR2, PLXNA2, PDIA3, NTF3, NRG1, MYH13, INPP5E, APC2, STAT5B, MCAM, PTPRH, IL4R, RHBDL3, RERE, BUB1, SPTBN4, ARL5B, LLGL1, CT47A3, ROCK1,
PPP1R7, CRK, PI3, CDC42, KCNIP1, ARHGEF38, PCP2, ATG5, ATM, PDZK1, PDZD11, SLC35E2B, RALA, HIPK4, ADAR, NHERF2, CPEB3, NHERF1, PDLIM2, RHOBTB2, DNAH8, ITCH, NRARP, SYNJ2BP, TAB1,
MYH2, BMP4, AIF1L, BARD1, SMPD1, STK32B, HSP90AA1, BUB1B, GNA11, PTPRN, MAP3K14, TAB2, IL2RG, KANK3, CDC34, ALG11, MPP1, FRAT1, CARD10, STK35, GDF6, AKAP11, PIM1, PRKCQ, NGFR,
TUBA4A, LRIG3, KRIT1, YWHAZ, H4C11, RAP1A, ARHGEF7, CASP7, CIITA, PTPRG, GLP1R, TSKU, A1BG-AS1, TNS1, RHOH, PTPRE, CCM2, CTNND2, GDF7, SPRED1, JAG2, NRAS, SRF, VAV1, PITPNM3,
MYO16, PTPN7, KNDC1, KIF6, CXCL12, SAMSN1, LEFTY1, MAPK10, PRKAA2
